# hereditary spastic paraplegia 79A

Organism: Rattus norvegicus
Source: Alliance of Genome Resources disease annotations
Evidence codes: IEA electronic annotation

A hereditary spastic paraplegia characterized by slowly progressive cerebellar or sensory ataxia and spasticity of the lower limbs that has material basis in heterozygous mutation in the UCHL1 gene on chromosome 4p13.

Associated genes (1):
- Uchl1 (ubiquitin C-terminal hydrolase L1): implicated via orthology, IEA based on UCHL1 (Hsa)

Identifier: DOID:0070455
Synonyms: autosomal dominant spastic paraplegia 79A; autosomal dominant spastic paraplegia 79A, with ataxia; SPG79A
Parent terms: is a autosomal dominant disease; is a hereditary spastic paraplegia
